# positive regulation of cell proliferation (GO:0008284)

Organism: Caenorhabditis elegans
Source: WormEnrichr library GO Biological Process 2018
Set type: genes annotated to a Gene Ontology biological process

Genes (45):
- atx-2 (Ataxin-2 homolog;Sm domain-containing protein)
- chl-1 (ATP-dependent DNA helicase chl-1)
- cya-1 (G2/mitotic-specific cyclin-A1)
- cya-2 (Cyclin-like domain-containing protein)
- cyb-1 (G2/mitotic-specific cyclin-B1)
- cyb-2.1 (G2/mitotic-specific cyclin-B)
- cyb-2.2 (Cyclin N-terminal domain-containing protein)
- cyb-3 (G2/mitotic-specific cyclin-B3)
- cyd-1 (G1/S-specific cyclin-D)
- cye-1 (G1/S-specific cyclin-E)
- der-2 (Derlin-2)
- egl-15 (Myoblast growth factor receptor egl-15;receptor protein-tyrosine kinase)
- F09A5.2 (Putative tyrosine-protein kinase F09A5.2)
- F09G2.1 (Protein kinase domain-containing protein)
- F59F5.3 (Protein kinase domain-containing protein)
- flor-1 (Protein kinase domain-containing protein)
- fog-2 (F-box domain-containing protein)
- frk-1 (Fer-related kinase 1)
- glp-1 (glp-1/Notch intracellular domain)
- hop-1 (Presenilin hop-1)
- kin-15 (Receptor-like tyrosine-protein kinase kin-15;receptor protein-tyrosine kinase)
- kin-16 (Receptor-like tyrosine-protein kinase kin-16)
- kin-23 (pseudo)
- kin-30 (Protein kinase domain-containing protein)
- kin-9 (Protein kinase domain-containing protein)
- lag-2 (Protein lag-2)
- lmn-1 (Lamin-1)
- mab-5 (Homeobox protein mab-5)
- mls-2 (Homeobox protein mls-2)
- old-1 (Tyrosine-protein kinase receptor old-1)
- old-2 (receptor protein-tyrosine kinase)
- pab-1 (Polyadenylate-binding protein)
- pvf-1 (Platelet-derived growth factor (PDGF) family profile domain-containing protein)
- R09D1.12 (Protein kinase domain-containing protein)
- R09D1.13 (Protein kinase domain-containing protein)
- sel-8 (Protein lag-3)
- T12C9.7 (CYCLIN domain-containing protein;Cyclin-like domain-containing protein)
- tipn-1 (Protein TIPIN homolog)
- uri-1 (Unconventional prefoldin RPB5 interactor)
- ver-1 (Protein ver-1)
- ver-3 (Tyrosine-protein kinase receptor ver-3)
- ver-4 (Tyrosine-protein kinase receptor ver-4)
- W04G5.10 (receptor protein-tyrosine kinase)
- W05G11.2 (pseudo)
- Y50D4B.6 (receptor protein-tyrosine kinase)
